Organism: Sus scrofa
Source: Gene Ontology annotations
Aspect: molecular function
Evidence codes: IEA electronic annotation

Genes annotated directly (2):
- ATP7A (ATPase copper transporting alpha): enables, IEA
- ATP7B (ATPase copper transporting beta): enables, IEA

GO term: P-type monovalent copper transporter activity
Enables the transfer of a solute or solutes from one side of a membrane to the other according to the reaction: ATP + H2O + Cu+(in) = ADP + phosphate + Cu+(out).
Identifier: GO:0140581
Parent terms: is a copper ion transmembrane transporter activity; is a P-type ion transporter activity; is a ATPase-coupled monoatomic cation transmembrane transporter activity
